# mRNA pseudouridine synthesis

Organism: Candida albicans SC5314
Source: Gene Ontology annotations
Aspect: biological process
Evidence codes: IBA biological aspect of ancestor

The intramolecular conversion of uridine to pseudouridine in an mRNA molecule.

Genes annotated directly: involved in, IBA (4):
- CAALFM_C110620WA (pseudouridine synthase)
- CAALFM_C501610WA (pseudouridine synthase)
- CAALFM_C602350CA (pseudouridine synthase)
- PUS4 (pseudouridine synthase)

Identifier: GO:1990481
Synonyms: mRNA pseudouridylation
Parent terms: is a pseudouridine synthesis; is a mRNA modification
